Phenotype: normal vacuolar phenylalanine level
Species: Schizosaccharomyces pombe
Database: PomBase single-locus phenotype annotations
Description: A cell phenotype observed in the vegetative growth phase of the life cycle in which the amount of L-phenylalanine measured in the vacuole is normal (i.e. indistinguishable from wild type).
Identifier: FYPO:0001633
Synonyms: normal level of phenylalanine in vacuole; normal vacuolar L-phenylalanine level; normal vacuolar phenylalanine level during vegetative growth
Parent terms: is a normal level of substance in vacuole; is a normal cellular phenylalanine level

Genes whose perturbation gives this phenotype (2):
- vma1 (V-type ATPase V1 domain-containing subunit A): vma1delta (deletion, Substance quantification) PMID:19734666
- atg22 (vacuolar amino acid transmembrane transporter Atg22): atg22delta (deletion, Substance quantification) PMID:21307582
